Organism: Saccharomyces cerevisiae S288C
Source: Alliance of Genome Resources disease annotations
Evidence codes: IEA electronic annotation

Associated genes (1):
- NAB2 (mRNA-binding protein NAB2): implicated via orthology, IEA based on Nab2 (Dme), ZC3H14 (Hsa)

Disease: autosomal recessive intellectual developmental disorder 56
An autosomal recessive intellectual developmental disorder that has material basis in homozygous mutation in the ZC3H14 gene on chromosome 14q31.
Identifier: DOID:0081217
Synonyms: INTELLECTUAL DISABILITY, AUTOSOMAL RECESSIVE 56; Mental Retardation, Autosomal Recessive 56; MRT56; ZC3H14-RELATED CONDITION
Parent terms: is a autosomal recessive intellectual developmental disorder
